Organism: Rattus norvegicus
Source: Gene Ontology annotations
Aspect: cellular component
Evidence codes: IBA biological aspect of ancestor; IDA direct assay; IEA electronic annotation; ISO sequence orthology

Genes annotated directly (3):
- Sycp1 (synaptonemal complex protein 1): is active in, IBA | located in, IDA PMID:1464329; ISO
- Sycp3 (synaptonemal complex protein 3): located in, ISO
- Stag3 (STAG3 cohesin complex component): located in, IEA; ISO

GO term: transverse filament
A structural unit of the synaptonemal complex that spans the regions between the lateral elements and connects them.
Identifier: GO:0000802
Parent terms: is a cellular anatomical structure; part of synaptonemal complex
